embryonic thoracic ventral sensory organ precursor cluster group
Drosophila melanogaster, FlyBase phenotype annotations (phenotypic class, or the anatomical structure affected)

Any embryonic ventral sensory organ precursor cluster group (FBbt:00059198) that is part of some thoracic segment (FBbt:00000016).

Identifier: FBbt:00001172
Parent terms: is a embryonic ventral sensory organ precursor cluster group; part of embryonic thoracic segment

Genes whose perturbation gives this phenotype (1):
- gcm (glial cells missing): gcm<ΔP1> PMID:11783993
